CHD1 (Homo sapiens): relations recorded in curated interaction databases

CHD1 interacts with ABCF1 (DIP) [PMID 26751641]; AP2A1 (DIP) [PMID 26751641]; ARRB1 (BioGRID) [PMID 17353931]; BCLAF1 (BioGRID) [PMID 12890497]; BCR (BioGRID) [PMID 36736316]; BIRC3 (BioGRID) [PMID 30948266]; BMX (IntAct/BioGRID) [PMID 31980649]; BRD3 (BioGRID) [PMID 30554943]; BRD4 (BioGRID) [PMID 30554943, 32416067]; BTRC (BioGRID) [PMID 28166537]; C19orf53 (DIP) [PMID 26751641]; CBX1 (IntAct/BioGRID) [PMID 26496610]; CBX3 (BioGRID) [PMID 34079125]; CEBPA (BioGRID) [PMID 18817785]; CENPA (BioGRID) [PMID 34079125]; CFTR (IntAct) [PMID 36012204]; CGAS (BioGRID) [PMID 30471916]; CHMP4B (BioGRID) [PMID 31586073]; CHMP4C (BioGRID) [PMID 31586073]; CIT (BioGRID) [PMID 31586073]; COIL (BioGRID) [PMID 34079125]; COPB2 (DIP) [PMID 26751641]; CTR9 (BioGRID) [PMID 26344197]; CUL7 (BioGRID) [PMID 24711643]; DCAF4 (BioGRID) [PMID 37689310].
CHD1 interacts with DCPS (BioGRID) [PMID 29478914]; DDX23 (BioGRID) [PMID 34079125]; DDX24 (DIP) [PMID 26751641]; DHX40 (BioGRID) [PMID 34079125]; DHX8 (BioGRID) [PMID 34079125]; DHX9 (DIP) [PMID 26751641]; DNAJB6 (BioGRID) [PMID 33957083]; DNAJC8 (BioGRID) [PMID 33957083]; DOCK9 (IntAct/BioGRID) [PMID 32203420]; DOT1L (BioGRID) [PMID 35850772]; DUSP5 (BioGRID) [PMID 28675297]; EFTUD2 (BioGRID) [PMID 28515276]; EGLN3 (BioGRID) [PMID 26972000]; EHMT2 (IntAct/DIP) [PMID 26751641]; ELAVL1 (BioGRID) [PMID 19322201]; ESR1 (IntAct/BioGRID) [PMID 31527615]; ESR2 (BioGRID) [PMID 29509190]; EZH2 (BioGRID) [PMID 27634302]; FBL (BioGRID) [PMID 34079125]; FBXW11 (BioGRID) [PMID 25332235]; FBXW7 (BioGRID) [PMID 33658012]; FGF11 (BioGRID) [PMID 33961781]; FGF13 (BioGRID) [PMID 33961781]; FHIP1B (IntAct) [PMID 34882091]; FMR1 (IntAct) [PMID 32525608].
CHD1 interacts with GATA4 (BioGRID) [PMID 35182466]; GRN (IntAct) [PMID 32814053]; H2BC10 (BioGRID) [PMID 34079125]; H2BC4 (BioGRID) [PMID 34079125]; H2BC6 (BioGRID) [PMID 34079125]; H2BC7 (BioGRID) [PMID 34079125]; H2BC8 (BioGRID) [PMID 34079125]; H3-3A (BioGRID/HPRD) [PMID 16728976, 36089195]; H3-3B (BioGRID/HPRD) [PMID 16728976, 36089195]; H3-4 (BioGRID) [PMID 20850016]; H3C1 (BioGRID) [PMID 16372014, 34079125, 36089195]; H3C10 (BioGRID) [PMID 16372014, 34079125, 36089195]; H3C11 (BioGRID) [PMID 16372014, 34079125, 36089195]; H3C12 (BioGRID) [PMID 16372014, 34079125, 36089195]; H3C2 (BioGRID) [PMID 16372014, 34079125, 36089195]; H3C3 (BioGRID) [PMID 16372014, 34079125, 36089195]; H3C4 (BioGRID) [PMID 16372014, 34079125, 36089195]; H3C6 (BioGRID) [PMID 16372014, 34079125, 36089195]; H3C7 (BioGRID) [PMID 16372014, 34079125, 36089195]; H3C8 (BioGRID) [PMID 16372014, 34079125, 36089195]; HBP1 (BioGRID) [PMID 29911972]; HDAC1 (BioGRID/HPRD) [PMID 12890497]; HMGA1 (BioGRID) [PMID 18817785]; HNRNPU (IntAct/BioGRID) [PMID 26496610]; INO80B (BioGRID) [PMID 28561026].
CHD1 interacts with ISG15 (BioGRID) [PMID 16009940]; KDM1A (IntAct/DIP) [PMID 26751641]; KIF20A (BioGRID) [PMID 31586073]; KIF23 (BioGRID) [PMID 31586073]; KIF2A (DIP) [PMID 26751641]; LARP7 (BioGRID) [PMID 29845934]; LRRK2 (IntAct) [PMID 31046837]; MEN1 (BioGRID) [PMID 35850772]; METTL14 (BioGRID) [PMID 36597993]; MLLT1 (BioGRID) [PMID 20431927]; MTHFD1 (DIP) [PMID 26751641]; MYC (BioGRID) [PMID 29467282, 36424410]; NAA40 (BioGRID) [PMID 33916271]; NCOR1 (BioGRID/HPRD) [PMID 12890497]; NF2 (IntAct) [PMID 28514442]; NIPSNAP2 (DIP) [PMID 26751641]; NOP56 (BioGRID) [PMID 34079125]; NPM1 (IntAct/BioGRID) [PMID 26496610]; NR2C2 (BioGRID) [PMID 30463901]; NTRK1 (BioGRID) [PMID 25921289]; NUP43 (BioGRID) [PMID 37689310]; OBSL1 (BioGRID) [PMID 24711643, 31343991]; PAF1 (BioGRID) [PMID 22046413, 26344197]; PARP1 (BioGRID) [PMID 34079125]; PHIP (BioGRID) [PMID 29089422].
CHD1 interacts with PLCB4 (DIP) [PMID 26751641]; PLEKHA4 (BioGRID) [PMID 31091453]; POLR1E (BioGRID) [PMID 34079125]; POLR1G (BioGRID) [PMID 34079125]; PRC1 (BioGRID) [PMID 31586073]; PRDX1 (DIP) [PMID 26751641]; PYHIN1 (BioGRID) [PMID 28077445]; RAD18 (BioGRID) [PMID 27377895]; RARA (BioGRID) [PMID 26496610]; RBPJ (BioGRID) [PMID 36129980]; RNF113A (BioGRID) [PMID 35819319]; RNF157 (BioGRID) [PMID 28655764, 36263220]; RNF4 (BioGRID) [PMID 29180619]; RPL10 (IntAct/BioGRID) [PMID 26496610]; RRP1B (IntAct) [PMID 20926688]; RTF1 (BioGRID) [PMID 26344197]; SAFB (BioGRID/HPRD) [PMID 12890497]; SFPQ (DIP) [PMID 26751641]; SIRT7 (BioGRID) [PMID 22586326]; SLFN11 (BioGRID) [PMID 33536335]; SLX4 (BioGRID) [PMID 37071664]; SMC2 (DIP) [PMID 26751641]; SNRNP40 (BioGRID) [PMID 37689310]; SPP1 (BioGRID) [PMID 22779921]; SRSF3 (DIP/BioGRID/HPRD) [PMID 12890497, 26751641].
CHD1 interacts with SSRP1 (BioGRID/HPRD) [PMID 10199952, 26344197, 35271311]; SUZ12 (BioGRID) [PMID 27634302]; TERF2IP (BioGRID) [PMID 34079125]; TIPARP (BioGRID) [PMID 35439318]; TMPO (IntAct/BioGRID) [PMID 26496610]; TRIM67 (BioGRID) [PMID 36215168]; VIRMA (BioGRID) [PMID 29507755]; WFS1 (IntAct) [PMID 32814053]; XRN2 (DIP) [PMID 26751641]; YAP1 (BioGRID) [PMID 30472188]; ZBTB2 (BioGRID) [PMID 33301849]; ZNF330 (BioGRID) [PMID 34079125]; ZRANB1 (BioGRID) [PMID 33853758, 35944360].